# MBTPS2

Organism: Homo sapiens
Source: Harmonizome dataset Pathway Commons Protein-Protein Interactions
Set type: interacting protein
Association: protein-protein associations from low-throughput or high-throughput protein-protein interaction data
Measurement: association by data aggregation

membrane-bound transcription factor peptidase, site 2. This gene encodes a intramembrane zinc metalloprotease, which is essential in development. This protease functions in the signal protein activation involved in sterol control of transcription and the ER stress response. Mutations in this gene have been associated with ichthyosis follicularis with atrichia and photophobia (IFAP syndrome); IFAP syndrome has been quantitatively linked to a reduction in cholesterol homeostasis and ER stress response.[provided by RefSeq, Aug 2009] (NCBI Entrez Gene Database, 51360)

Genes (5):
ATF6, ATF6B, SREBF1, SREBF2, UBC

Link: http://www.ncbi.nlm.nih.gov/gene/51360
